Organism: Mus musculus
Source: miEAA, GO Annotations indirect mature

microRNAs (2):
- mmu-miR-1953
- mmu-miR-382-5p

microRNA set: lysine biosynthetic process via aminoadipic acid (GO:0019878)
